Organism: Mus musculus
Source: Alliance of Genome Resources curated wild-type expression
Aspect: anatomical structure

Genes expressed here (1):
- Foxa1 (forkhead box A1): (TS28, immunohistochemistry) PMID:15567715

Structure: vagina squamous epithelium
Identifier: EMAPA:37794
Parent terms: is a epithelium of vagina
